# negative regulation of membrane potential

Organism: Homo sapiens
Source: Harmonizome dataset GO Biological Process Annotations 2015
Set type: biological process

Any process that stops, prevents, or reduces the frequency, rate or extent of establishment or extent of a membrane potential, the electric potential existing across any membrane arising from charges in the membrane itself and from the charges present in the media on either side of the membrane. (Gene Ontology, GO_0045837)

Genes (13):
ARL6IP5, BNIP3, CELF4, HEBP2, IL1RN, MTMR2, NLGN4X, NPY2R, PMAIP1, PRELID1, PTEN, S1PR2, SLC25A27

Link: http://amigo.geneontology.org/amigo/term/GO:0045837
